# nitric oxide transport

Organism: Canis lupus familiaris
Source: Gene Ontology annotations
Aspect: biological process
Evidence codes: IEA electronic annotation; ISS sequence or structural similarity

The directed movement of nitric oxide, nitrogen monoxide, into, out of or within a cell, or between cells, by means of some agent such as a transporter or pore.

Genes annotated directly (2):
- AQP1 (aquaporin 1): involved in, ISS; IEA
- EDN1 (endothelin 1): involved in, IEA

Identifier: GO:0030185
Parent terms: is a nitrogen compound transport
